Set: BL2603 (MED24)
Species: Homo sapiens
Database: Harmonizome dataset NURSA Protein Complexes
Set type: protein complex
Association: protein-protein complex associations by identification of protein in complex recovered using IP-MS
Measurement: protein complex by immuno-precipitation followed by mass spectrometry

Genes (90):
ACTB, ACTC1, ACTL6A, AGAP2, C4A, C4B, CBR1, CLCF1, CLTC, CSTA, CTSD, CYP2W1, DCD, DDX5, DLAT, DPH5, DSG1, DSP, EEF1A1, EFTUD2, EXOSC6, FHL2, FLG2, FLNA, FLNB,
H2AC8, H2BC10, H2BC13, HK2, HNRNPA1, HNRNPU, HRNR, HSP90AB1, HSPA1A, HSPA1B, HSPA5, HSPA8, HSPB1, ILKAP, JUP, KNSTRN, LMNA, MATR3, MDC1, MED24, MKI67, MTCL1, MTHFS, NAB1, NFYA,
NPM1, NUMA1, PACRGL, PARP1, PCBP1, PPP2R1B, PRDX2, PTBP1, PUF60, RAB37, RBM26, RIF1, RPL12, RPL15, RPL7, RPL7A, RPL8, RPLP0, RPLP1, RPS2, RPS23, RUVBL1, SNRPB, TARDBP, THOC3,
TMEM200B, TOP1, TOP2A, TOP2B, TOPORS, TRIM21, TUBA1B, TUBA1C, TUBA3E, TUBA8, TUBB, TUBB4B, U2AF1, UBC, UBQLN1
